chromatin looping
Nakaseomyces glabratus CBS 138, Gene Ontology annotations

A chromatin organization process that starts with the loading of an extrusion motor (by an SMC family complex) onto the chromatin, followed by chromatin extrusion that stops at loop anchoring sites on the chromosome.

Identifier: GO:0140588
Synonyms: chromatin loop assembly; DNA loop extrusion
Parent terms: is a chromatin organization
Aspect: biological process
Evidence codes: IEA electronic annotation

Genes annotated directly (3):
- CAGL0F02079g: acts upstream of or within, IEA
- CAGL0F05797g: acts upstream of or within, IEA
- CAGL0H02805g: acts upstream of or within, IEA
